Organism: Homo sapiens
Source: miEAA, miRBase Seed family mature

microRNAs (1):
hsa-miR-7159-3p

microRNA set: UUCUAUG
